Organism: Homo sapiens
Source: ChEA3 tissue library, fibroblast
Content: genes co-expressed with the factor in samples of this tissue

Co-expressed genes (300):
AKT1, GRK2, PPP6R1, CEP170B, GNB2, FURIN, TEKTIP1, NELFB, RPS6KA4, SCAF1, MAP7D1, ANAPC2, KLF16, ERF, MAPKAPK2, FLII, UPF1, SLC4A2, CIC, SCRIB, CDH24, LMF2, ARHGDIA, DGKZ, FLNA,
LRFN4, SYDE1, PRKACA, YKT6, PIEZO1, TSC22D4, TRAF7, ZDHHC8, RAI1, SLC66A2, GNA11, FSCN1, INF2, INPPL1, FZR1, KIFC3, EHBP1L1, RPTOR, ZNF865, ACTN4, ZNF653, ATXN7L3, IRAK1, U2AF2, BCAR1,
SLC2A4RG, ADAM15, MGAT4B, INTS1, CSNK1G2, PTPA, LASP1, APH1A, CENPB, GIPC1, ZDHHC18, GANAB, ARHGAP23, DAPK3, TMEM259, ABCD1, TGFB1, CASKIN2, RAVER1, BAG6, TLN1, SLC39A7, REXO1, MINK1, PPP1R12C,
AP2A1, GNAI2, TMEM240, UBALD1, BTG1P1, USF2, TP53I13, CAPN15, ATAD3A, PPP1R9B, DVL1, EXOC7, CLSTN1, NACC1, RAB11FIP3, CCAR2, KCTD17, ADCY6, NIBAN2, GSK3A, SCYL1, PHETA1, PLCB3, SLC16A3, PRKCSH,
PRRC2A, RAB11FIP5, CIZ1, PFKL, SZRD1, ANKRD52, LLGL1, RAB35, XPO6, MYO9B, MYO1C, CTC-281F24.5, ATN1, ARFGAP1, AGRN, PLEKHM2, FOXP4, ABHD16B, TELO2, CDC42EP1, MYH9, TLE5, WDTC1, PCNX3, TYK2,
SPINDOC, SEC61A1, SLC38A10, ISY1-RAB43, EMILIN1, TTYH3, CMTR1, MICALL1, MYPOP, RAB1B, TMEM250, CHPF2, PLXNB2, ZBTB7B, RABL6, TBC1D9B, CHTF8, PSMD3, EIF4G1, MOGS, NPLOC4, TAOK2, PTMS, NECTIN2, DGCR2,
SUN2, REPIN1, ZNF512B, ARHGEF1, P4HB, FBRS, ZNF777, ZNF205, CLUH, DNM2, AXIN1, SSBP4, CANT1, STX5, SH3GLB2, PNPLA6, SENP3, HGS, PLXNA1, EDC4, SCARF2, CLPTM1, CTDNEP1, ZC3H7B, USP5,
TAP2, GAS2L1, ZMIZ2, ZNF598, CDC42BPB, ATG2A, HIRA, FKBP10, RAB5C, NCOR2, EHD1, CHMP1A, CAPN1, CARM1, VAV2, PPP6R2, GPC1, CTDP1, WIZ, LZTS2, DHX37, ULK1, SHC1, SMG5, MLLT1,
ARHGEF17, ELF4, HOMER3, OGFR, SDF4, SYMPK, SBNO2, SORBS3, RIPOR1, PKN1, AP2A2, TBC1D10B, NFKB2, BTBD2, CLIP2, GRINA, SART1, DGKQ, RANGAP1, EML3, RRBP1, RAPGEF1, LRRC59, SND1, NLGN2,
TEAD3, CSPG4, PGAP6, KLHL17, STRN4, CACTIN, FLNC, MBD3, GALNT2, CTDSP1, RGP1, TFE3, HNRNPUL2-BSCL2, MIGA2, LTBP3, PTBP1, TMEM184B, VARS1, BLTP2, SLC27A4, ABR, SGTA, FAAP100, ATXN2L, INO80E,
PLEC, ZYX, MPRIP, ELK1, CLCN7, SRC, KMT2B, RALGDS, LEMD2, RIC8A, SEC16A, TSPAN17, TRIM8, MGRN1, FGFRL1, ILRUN, MAP2K2, SUPT6H, G6PD, PACS1, RARA, NUCB1, SKI, MAN2B1, RASA3,
ARHGAP39, ITGA3, UNC93B1, CAVIN1, SURF4, PHRF1, CPSF1, DAB2IP, GJD3, ABCA2, TMED9, CHPF, ZDHHC5, ECE1, DAG1, GNB1, ZNF787, TOR4A, FBXL19, MAFK, FBXW5, DLST, ANXA6, UBE2Z, UBTF

Transcription factor: ZBTB42 (zinc finger and BTB domain containing 42)
